km3
Homo sapiens, Harmonizome dataset HPA Cell Line Gene Expression Profiles

Human pre-B lymphocytic leukemia cell line. (BRENDA Tissue and Enzyme Source Ontology, BTO_0000681)

Set type: cell line
Association: gene-cell line associations by differential expression of gene across cell lines
Measurement: gene expression by RNA-seq

High expression (1116):
CIAO3, CRAMP1, PIK3C3, ZNF70, MIB1, CMTM2, STK38, HPS4, SH2D4B, ZCCHC7, STIM2, PCLO, KCNN1, MYO18A, ZNF646, LRRC70, ARID1B, TEDC2, TNFRSF13C, CDK9, TAPT1, KCNAB3, TOP2B, FPGS, KAT8,
CKLF-CMTM1, CHD9, CREBBP, UBE2I, RNF40, NCBP3, N4BP1, PARP16, RPA1, GAB1, MEX3D, CIITA, NFATC2IP, SCARF1, SP4, WASF2, ZNF75A, RRP7A, INO80E, SF3A2, B3GNT2, HAP1, GRIK5, NRIP1, NRM,
RSPRY1, ABHD17B, CIAPIN1, RASD1, RCOR1, RAG2, GRK2, ARHGAP17, GPRASP1, ELAVL1, PAN3, DAGLB, ERG, OSGEP, CHTF18, IQCC, KIF22, PDE6G, AHDC1, IST1, DVL2, CHAF1B, HAUS5, RSBN1, ANKRD11,
C21orf58, ZNF48, PTBP1, GABPB1, ZNF785, SETD1A, TTC7A, MTHFSD, QRICH2, EXOSC6, MSH6, MAPK8IP3, KCNK12, TNS1, MCM5, SSBP2, RAG1, CAPN15, TP53, ING5, PLD6, PSMA6, CCNF, VPREB3, MSI2,
ZNF747, PSME3IP1, PROB1, AMDHD2, CMTM3, DOK3, PAX5, DUSP1, CLCN7, RAB11FIP3, HLA-DOA, GPSM1, PASK, MYOZ3, NUDT21, ABHD3, REST, CFAP20, UNC79, PLEKHG2, NRTN, WDR90, SLC35E3, PDPR, PIGQ,
ARRDC2, SLC30A3, ZNF184, MARK4, CCP110, CCHCR1, TLE5, DHRS4L2, PHLPP1, FAM193A, HNRNPL, PHF12, HIRIP3, SLC51A, IL7R, TAOK2, MATCAP1, ZBED4, GRID2IP, BRD1, ADGRA3, VWCE, IRF1, SOCS2, ZNF771,
PAGR1, ZNF689, NTN3, ASPRV1, DDX19B, SF3A1, DCTPP1, RFWD3, TELO2, DYRK3, CBFB, PRORP, POLDIP3, COQ10A, ZNF232, HNRNPH1, GINS3, RNASEH2B, DNLZ, KCTD5, FBXL19, ZNF672, ZNF107, MOV10, DUSP15,
TMPO, HNRNPK, RAB6C, EDC4, GNL1, PTPRK, ZC3H18, NDE1, AMER1, LEMD3, C16orf86, AK7, PDPK1, BRD7, RBBP6, TERT, CASP2, HOXD12, NEURL1B, TRAF7, SRR, ZHX2, FAM171A2, TCF3, SCNN1D,
ZNF575, ZNF250, ALKAL2, CCND3, PDS5B, TBC1D24, MTHFD2L, ENKD1, YEATS2, MUTYH, ZNF142, DCAF4L1, EHMT1, ETS2, ALG12, GLRX5, SH3GLB2, SMARCA5, KAT6B, FBXL4, USP49, PRKCE, LRRC26, NIBAN3, EBF1,
CARHSP1, INCENP, PPP3CC, PCDHGB2, TMEM170A, ZMIZ1, CARMIL2, STT3B, PROCA1, ORC6, SNTB2, H4C1, ACD, GPR17, CD52, SEPTIN6, THOC1, SPINDOC, RCBTB1, BEST3, MMP11, RNF208, PIK3R1, HNRNPA0, RTN4R,
PRRT2, CHD1, SMARCD1, TIA1, SNRPA, C19orf47, TTC16, TMEM201, CDK6, BLNK, PARP14, ZNF764, DCHS1, PHF2, MED22, CDT1, INPP5E, SNN, TMEM39B, RNPS1, ZNF500, FBXO43, ADA, UBN1, ATG4B,
TSPOAP1, TTF1, ANXA2R, LPIN2, SCAI, DYRK1A, RPL22L1, ZNF782, H2BC6, RMI1, LEF1, MAPK11, TAB1, MORC2, LAT2, NIPSNAP3B, MED28, SRRD, COPS7B, FUBP1, TCF12, TERF2, CBX2, ZNF174, ZC3H12D,
PARD6A, TMEM221, CD79A, LTB4R2, SREK1, VPS35, RANBP10, CMTM1, HLA-DMA, CC2D2B, GMEB2, PARP15, CNPPD1, PID1, FSD1L, PRR29, ZNF319, PIK3AP1, FNDC8, TNFAIP3, GRAP, ERGIC1, MSR1, GATAD2B, CARINH,
QRSL1, ZKSCAN2, DTX1, EIF3F, NRXN2, HDIP1, PER2, ZNF598, RALBP1, SYNE3, DYRK2, ZNF865, CALML4, MIER3, DNASE1, DSC3, PAXIP1-AS2, TIGD7, DPF2, NT5DC1, OGFOD1, DCAF16, TMEM237, PCLAF, SAFB2,
VAMP2, TRABD, GP1BB, HNRNPM, ZCCHC3, SMAD1, NASP, CACTIN, UBE2O, SLC7A6OS, ZNF428, NUBP1, TMEM263, PHF11, KDM1A, CCDC28B, RBMX, RPGRIP1L, IRAG1, MCF2L2, SAXO6, SNX2, ZNF251, ATF7IP, MACROH2A1,
CDPF1, UBASH3B, STX1B, RPUSD1, NPR1, CELF5, CAND2, SPG7, ANKRD13D, NUBP2, RRN3, SRSF3, MID1IP1, ABHD15, CFAP73, KIF26B, GGA2, MCM2, C22orf15, CD22, TAF8, CTCF, CPNE2, PIDD1, ZNF624,
FANCA, E2F4, YPEL1, ECM2, CMTR2, PGP, ZNF497, TONSL, SCRT1, FAM53B, CFAP410, PIK3CD, PCDHGA11, SH2B1, THAP11, CTBP1, DNMT3A, PITX1-AS1, SNX22, CTDSPL2, U2AF1, C20orf96, ATXN2L, HLA-DPA1, TGFBR3L,
MEF2A, HCFC1, NTHL1, ZNF608, TFDP2, ZC3HAV1, PDF, PSMB10, RAVER2, RGL4, ANKMY1, TNRC6A, TCF25, FLT3, ZNF628, CDCA7, MME, ZNF22, CYBB, ACSF3, APEX1, SCMH1, CCDC62, POLD1, CSNK2A2,
PHF6, KMT5A, HLA-DPB1, PXMP2, UBTF, SLC9B1, NCAPH2, METTL16, SLC25A18, NUP62, CAMK2N2, IKZF2, PTTG2, BRPF3, PGGHG, PRKX, PLEKHG4B, PCDHGC4, CRMP1, JADE3, SF3B3, U2AF2, ZC3H7B, INTS9, BRICD5,
STK39, ARHGAP33, SLC7A6, CA7, CD2BP2, BDH2, SART1, CABLES2, ZNF263, DNASE1L2, HLA-DRA, SERHL2, RAD51D, MPP1, MAP3K15, LRRC4, SOX18, DRICH1, TXNDC16, LRRC42, NIP7, GNA15, ZAP70, ZNF618, EPC1,
CHAF1A, STARD9, PKD1, LTBP4, EZH2, HCG27, GPRIN1, ZC4H2, USP7, ENTPD1, NRN1, GATAD2A, ICE1, ASPHD2, GFOD2, RB1, TARBP1, CDK2, SUPT16H, GTPBP1, VAMP5, CYB5R5, VPS4A, NME4, E4F1,
NEURL4, SRSF10, CALM3, SYNGAP1, UBQLNL, GCSAM, CYBC1, TBL3, CKLF, SATB1, PINLYP, MAST3, ROCK1, CARM1, STRBP, TCFL5, ELFN1, PIAS2, RBBP4, BUB3, ZNF346, WBP1L, DBN1, UBE2L6, MTA2,
CENPT, POLR2C, CLIC5, ING1, SGSM3, TAF4, SHANK1, GPALPP1, PATZ1, IGSF10, PTK2B, SLC19A1, PGBD2, SCN4A, CHEK2, AS3MT, ZNF519, TP53I13, CHST15, IRF2, ELF1, DRAXIN, ZSCAN32, DDX19A, CNOT1,
ZFP1, TBCD, TBC1D10B, DEPDC1B, PITPNC1, CLASP1, THSD7A, TMSB15B, RTN4RL2, SLC17A7, ZBTB49, AXIN1, TRIM65, HLA-DMB, CEP41, SEMA6C, ATG4C, KDM2B, RIOK2, GNG7, RCBTB2, RCC2, TSC22D4, ALYREF, PKN3,
OFD1, CLDN5, SLC2A4, LYG1, MTA1, NEK9, RUBCNL, RUNX1, RBM14, PPP1R18, ZNF675, NSMCE4A, FLYWCH2, THRAP3, MEGF11, KDM3B, KAT6A, SPIN1, SMARCB1, ARL9, LRRC8C, NMRAL1, HDAC5, ERO1B, SBF1,
WDR24, MBD3, CD72, INSR, TRA2B, PDE6B, EIF4ENIF1, MMP17, ZNF16, ETV7, MYT1, AGAP7P, SRSF1, PALM, ST13, EPOP, LDLRAD2, SBK1, ZNF362, CDH24, UHRF2, TMEM220, STK32B, RASGRP1, DTX3L,
REV1, GBP4, NLRP6, PCDHGB3, KCNJ2, PFAS, MTF2, NUDT16L1, ERI2, PARN, MIGA2, PSTK, FAIM, CLEC16A, RHOT2, CLEC2D, DEK, SNRNP48, C19orf25, ZFP90, CLPX, CDIP1, ABHD10, MRPL28, INO80,
AKNA, AKR1A1, TMEM236, CENPU, WWOX, UTP4, NDOR1, APOL3, PPP2CA, FOXO1, GRAPL, RNF125, PCSK4, PIGY, CFDP1, ZNF444, METTL9, EIF2AK3, UQCC4, PRR12, B4GALT6, CCL25, KIFC2, CNEP1R1, EDEM1,
RHBDD3, RPUSD2, SCML2, ARHGEF19, SLC12A7, FLYWCH1, FBXO41, BEND5, SGSM2, LCK, OPRL1, IPO5, SF1, AMH, SH2D3C, ERAP1, PLK1, RHBDL1, TSR3, TNFSF4, PDS5A, ZNF738, KNTC1, LIG4, HNRNPA1,
KCNMB1, ST8SIA5, HNRNPU, PRPF8, WRAP53, MPHOSPH9, ZBTB12, LIME1, UBE2G1, PIM3, TAF1C, PRPF40A, PRPF19, FBRSL1, LDLRAD4, KIFC1, SENP1, MGRN1, SRCAP, KIRREL2, TCL1A, ZNF839, RAD51B, H2BC14, MRPL19,
LTB, MED9, SAFB, CPXM1, SHKBP1, GFER, YLPM1, SMARCA2, AKAP12, MBNL3, TEP1, NRF1, SLFN13, RBM10, ARHGEF9, NREP, ZNF726, SAP25, PKMYT1, WDR18, SAAL1, LTA, VRK2, GPC2, GATD3,
LGALS9, PTPRE, TSC2, KLHL26, KHDRBS3, GJD3, POLD3, CALN1, CORO6, AP5B1, MCM10, PLEKHO1, PSME1, CUL9, ZRANB2, BTBD2, HADH, BCAS4, PLPBP, CASP7, TSNAXIP1, HSDL2-AS1, SLIT2, DIRAS1, CCDC171,
FBN3, SLX4, SMARCA4, PIK3R5, GPR146, SPATA33, CHD7, ETV5, C4orf46, SOX7, ZMYM2, DGKQ, KAZALD1, GAMT, MEF2C, NONO, TSPAN14, CD79B, RNF138, ZNF77, PLK4, NUP93, ACRV1, GCFC2, FYB1,
PSMB9, RASAL1, ZNF837, SPIB, HOXA6, MYRIP, ADGRF3, ZNF629, CEP83, SGTA, ELP2, TAP2, METTL26, CAMK1D, TDG, MAD2L2, S1PR4, KHDRBS1, GPATCH8, CEMP1, ERCC8, ZSCAN29, CDK2AP1, TMEM131L, BARD1,
RBMXL1, PDE7A, LRRCC1, RFXAP, RANBP3L, TRIM22, POLR3E, SAPCD2, SRSF12, GLYR1, PGAP2, CREB1, MYO18B, FBXW7, LIMS2, PGBD1, MSH2, LIG1, N4BP2, MDM2, RNF166, RBM4B, GCDH, TTC33, IRF2BP1,
CCDC146, CHD3, ARID1A, SLBP, BCL6, SMPD4, ZSCAN2, FAM161A, SSH2, WDR91, CMTM7, ZBTB17, REPS1, DNA2, LCT, INPPL1, TTI2, CEP162, BTN3A3, DIP2B, DOC2A, ASF1B, VAV3, TSN, RASGRP2,
INTS15, BACH2, ZNF548, RAB42, ENTREP2, VPS26C, ZNF254, CSPP1, AQP5, HERC3, VPS18, LMNB2, CPSF2, IDH2, ESD, CAMSAP1, CD38, MAZ, ZBED5, PFKM, SEPTIN1, ZC3H4, PPP6R2, ELP5, ZNF18,
OTUD3, PHKB, FLT4, KNOP1, USP28, ACOT7, PALB2, SNRNP70, ZMYM3, MAT2B, FAM193B, SLC16A14, TCEANC2, KARS1, PAQR4, ERFE, ARMH1, PRMT7, VRK1, BCL11B, NCAPH, GON7, C12orf43, FAM107B, GNB1,
DGKH, ARHGEF18, SHPK, PPP5D1P, MYB, IFT38, ANKRD13B, AEBP1, SEC63, C16orf96, GINS2, UQCRC2, SMARCD2, MAST1, H1-5, HOXA4, SENP7, FOXD2, RPL36A-HNRNPH2, WDHD1, DHX33, SRSF2, PRSS53, PRPF38A, SUV39H2,
METTL22, EME2, ARHGEF4, RELT, HDAC10, SOWAHD, ZNF423, ZNF296, HSPA12B, SYNCRIP, ZGRF1, MED20, BRCA2, TREX2, DMAP1, RTF1, CATSPERQ, MAPK12, LSM14B, MEF2D, TGS1, CD74, CCDC117, BTN2A2, PPAT,
TIFA, ARL16, EFNA2, E2F8, DUSP19, ZNF253, XPO6, TUFM, SPSB3, TVP23A, PRX, ORC1, ATF5, ACADM, HLA-DQB1, RAI1, MBTD1, MUC6, GIGYF1, DCK, PSME2, HAUS1, ICOSLG, DUS2, PHF8,
PTMA, SMIM24, LAPTM5, APBB2, EWSR1, ZNF821, RRP1B, TTC39C, PCDHGA2, KMT5C, PARG, HIVEP2, SLC25A29, NID2, GTSE1, ADAMTS10, GPR3, FBXO42, RNF2, IGSF6, CCAR2, EMC8, TNF, TOP3A, ZKSCAN3,
TLR10, BLK, LONP2, TFEB, ZNF692, ARMC2, ACIN1, DLEU2L, MARCKSL1, PRRT4, SELENOO, ZSWIM9, OSR2, PAICS, C15orf40, BRME1, RILP, PSMB8, SNAP23, OBI1, PTPN9, RFC1, PCDHGB7, MDFI, CLEC2B,
FOXN3, C1QTNF4, GLIS2, ANP32A, STK26, ZNF512, UBE2R2, GDI2, BCL2, ADCK2, FGF22, DENND4B, COL27A1, MIDN, SEPHS1, NOL12, CCR7, PIK3R3, DUOX1, NEU3, SGF29, HLA-DQB2, NLRX1, PTP4A3, THOC6,
UBTD2, PINX1, NOG, BLMH, NSUN4, CPSF6, PHRF1, ZNF777, DOCK8, CNTROB, KIF24, FAAP100, TLR1, TBC1D4, ALDH5A1, YPEL4

Low expression (1117):
SLC36A1, FKBP14, PPP1R26, MEIS2, EXD2, ELAPOR2, PGPEP1, IRAK1BP1, TAF4B, IPMK, MTX2, DOCK5, SPRED1, RMDN2, ZDHHC21, VWA8, ENTPD7, RARS1, ARL4A, SPIRE1, LINC03124, APPL1, MPZL3, RIOX2, PIP4K2C,
CRYBG3, SLC9B2, ADM2, GALNT11, LRIG3, SLC19A2, FAM171B, EPPK1, SORD, PFKFB2, SGCB, UGGT2, ITPRIPL2, TSNARE1, SPR, GPT2, NUDT19, MINPP1, SLC2A13, TRPV3, MYEF2, SH3BGRL2, IFT172, HYAL1, UNC13B,
DCBLD1, EHD4, ZNF19, OSBPL1A, AACS, ZNF175, WDR35, AGL, TAGLN2, ALG10B, SH3BP5, TNIK, PRELID3A, USP40, ZNF585B, STX1A, SEMA4F, PLEKHA8, BMPR1A, DST, CHPF, FRY, FCHSD1, DUSP5, ANXA5,
TTC38, RALB, ZNF283, C1GALT1C1, ZNF35, TUFT1, GOLGA4, ZNF621, ZNF658, ITGAV, SH3BP2, ARHGEF25, SLC16A6, PVR, PYROXD1, CCDC180, PAIP2B, MIMS2, BCLAF3, MRS2, TTPAL, DTD1, KLF10, PYCR1, ARF4,
CALM2, MICAL2, PTMS, MRPL3, ARHGEF11, GOLIM4, SNX10, OAZ3, ABHD5, MTURN, BSN, OPHN1, LAPTM4B, NPHP1, LEPROT, MORC4, WIPI1, MYO1E, DGAT2, HGSNAT, CDC42BPA, TMTC2, CLIC1, LRRFIP2, SDSL,
AK4, TRMT5, EOGT, NDFIP2, IL13RA1, TRIB2, PRELID1, KLF9, TMEM198, ATP6V0A1, SPATS2L, DPYD, SYS1, PTPN23, DIAPH2, MEIS1, PIR, ZC3H12C, EXT1, PLEKHF1, C20orf144, TCEAL9, NUPR1, STXBP5L, SOWAHC,
EIF5A2, HSPB8, TNFRSF10C, ASAH2, THEM4, AGPAT4, ASAH2B, POGLUT2, GALC, PGBD5, MTX3, WASF3, EPHX2, CCNB3, ZNF462, SLC35G1, ENPP1, COL4A5, TMEM144, PRXL2C, TM6SF1, TMEM98, TFPI, PRRG1, STXBP6,
CFAP45, SLC12A8, MPDZ, RAB32, PPP2R2C, FOXC1, LPIN3, LDB3, TRPC1, HPSE, IMPACT, GOLGA7B, ZDHHC14, CTTN, SPCS1, B4GALNT1, BLZF1, PLEC, TMEM115, LSMEM1, FAM47E-STBD1, VEGFA, DHRS12, HSPA4L, BEST1,
LDLRAD3, HECW2, LMNA, NEK11, PELO, LRRC58, SYTL3, TADA3, VANGL1, TWF1, DBNDD2, DHCR24, DPCD, CPEB2, HES1, S100A11, PRRC1, SLFN5, HSPA5, MITF, PSAP, WWC2, SNX17, SLCO3A1, DYSF,
NCKIPSD, SELENOK, ACVR2A, NFE2L2, CHMP3, SEC61G, PNPLA8, DSTN, CLOCK, TUBB6, SCAMP5, RAB29, S100A10, MGST1, SMAD6, PLEKHG4, BIVM, UNC50, BAG3, ARHGEF3, APEH, ADHFE1, PTCH1, KLHL13, GPR63,
CHCHD5, SMIM15, TEAD2, CHRNA7, TTC12, CUZD1, F2RL1, CAMK2B, ARNT2, ONECUT2, TRIM29, PEX11A, PDGFB, PARD3B, POLL, ANK3, SPATA6L, CLCN4, ZNF155, SCN5A, ZNF234, PAX8, PPP1R9A, FAM24B, DNAJC6,
SLC22A15, GGT7, AGAP2-AS1, AR, MOCOS, SRXN1, GPHN, THBS4, ZNF585A, LRRC75B, MLH1, UPP1, LDLRAP1, FOCAD, VPS37C, HIF1A, DHX29, BEND6, ADCY5, AKR1C1, STXBP5, GCOM1, ST7, TMEM242, ZC2HC1A,
ARFIP1, B4GALT4, BCAN, ZC2HC1C, SAYSD1, ZNF780A, SNX9, FRRS1, RAB1A, ARL2, SYPL1, COPS7A, SDC4, C11orf24, ZBTB38, SRGAP1, GLT8D1, TPD52, BLOC1S2, SCRN1, ZNF23, SLC30A9, WDR48, TMEM158, BBS5,
STARD5, MRPS33, TPCN1, SETD6, MED14, BBS4, IFI27L2, PTGFRN, SYNM, TCAIM, ZNF222, COA8, AP1S1, PRG4, HUS1, EHHADH, NETO2, WDR11, SH3GL1, PRKAG1, ANKEF1, DYNC2H1, SHTN1, ARSG, GSDME,
CBS, CAMK1, TENT5A, DEPDC1, MLANA, PEX2, LRRC8E, SACM1L, SLC38A6, IL4R, MAP7, PSTPIP2, MTERF1, PFKFB4, GOLGA1, PRKAR2A, SMPD1, LGALS3, PIGA, CD46, DUSP11, STARD4, REEP5, SMUG1, TANK,
EPB41L5, SEC11A, OS9, CPEB1, BEX2, MTARC2, ABLIM3, QPCT, CAPS2, SLC4A8, CFAP69, P2RX6, NAALADL2, KIAA1549L, CEACAM19, RAB39B, NHS, LAMP3, LMCD1, SEC16B, CEBPD, P4HTM, PLAAT3, CEP126, BFSP1,
DZIP1L, FSD1, ZNF711, GSTM3, ANKRD18B, SLC22A17, NKX3-1, FEZ1, PPM1E, ADPRH, AP3B2, COXFA4L3, SLC22A1, LEKR1, KCND3, RAB36, ANO7, SLC1A1, CLU, MRPL33, PDZK1, MAP4, MAP3K21, IL32, YPEL5,
CTSV, STX12, BCAT1, SNX11, NR2F2, ANTXR1, GSAP, PDE5A, DSTYK, SPAG1, SBDS, ZNF799, SEZ6L2, EEF1AKMT2, SFN, HEY1, RAB24, PARVA, SUCLG2, METTL15, ULK4, COTL1, HDGFL3, ATOX1, GXYLT1,
CDC16, ANKRD18A, TMBIM4, SLMAP, NBR1, HEATR5A, RWDD2B, CCPG1, PUS3, SURF4, TMEM63B, AGTRAP, LIFR, KDELR3, ME1, ZDBF2, SLC25A38, ZDHHC3, PARD6G, LIN7C, DAG1, PON2, RRS1, TMEM132A, PSEN2,
GOLT1B, THG1L, NKAIN1, ADAM12, SHANK2, DYNC1I1, MEIS3, PLAC1, ABCB4, SAMD5, PLLP, RNF128, CDK20, NRIP3, HKDC1, FBP1, ADORA1, RAB40A, PHLDA2, LRRC49, DUSP23, CHRFAM7A, CHRM4, PPP1R3C, ZFP37,
MARVELD3, SMCO3, FIBCD1, FBXL16, NMNAT3, TRPV6, PDE3A, CRPPA, SLC16A7, TMT1B, SYDE1, PRICKLE2, THAP10, EFNA5, ADAMTS9, SOX9, ZNF287, ANGPT1, ABTB3, GGTLC3, TNFRSF19, HOXC6, PDE1C, MIP, LZTS1,
TSPAN2, ZNF442, BNC2, TTLL7, MAPRE3, HNRNPLL, ITGA2, MAGI1, MLLT3, NBPF3, HYAL3, SLC16A3, PIGM, VMP1, RNF207, DNAH14, LAMB3, GOLGA5, LEPR, UBE2W, ARHGEF26, ABCC10, FERMT1, TCF7L1, SAMHD1,
NR4A3, COQ3, NACC2, PARVB, DDX59, KIAA0513, DCLRE1A, AP3S2, MORN2, DTX3, ST6GALNAC2, TIMP1, DNAJB9, FBXL2, KIF3B, BAMBI, DBI, EGR1, MTMR11, FBXO3, CFL2, ARIH2, PHKG1, CAST, CHMP5,
ANXA1, DENND4A, TM9SF2, ERMP1, PDHB, PTPRU, SEC22C, ACY1, DRC4, FBXO16, SNX3, STC2, ID1, THBS2, SLC35A3, TMEM231, ITGB5, PIGH, AHNAK, ABHD11, FUCA2, PTS, CYP3A5, LGALS1, MYDGF,
DDAH1, DYNLT1, OSBPL6, SYNGR3, UCK2, DUSP2, CBLN3, CD44, GATAD1, OGG1, PDGFC, FCER1G, COL14A1, RAB33A, MARK1, ANKDD1B, THRB, MORN4, ZYG11A, MAP6, LRRC19, TEX15, ANKRD20A3P, ANKRD20A4P, IL18,
ARHGAP42, HOXD8, TDRD12, RIMS2, KLHL41, ARHGAP28, ACOX2, NEK5, CYP2J2, PDGFD, LANCL3, TFCP2L1, FXYD3, STEAP2, HES2, DPYSL4, RSPH1, BMP4, PRDM12, LARP6, LONRF2, COPZ2, MCOLN3, CXCL2, SIRPB1,
ZDHHC1, ZNF665, CX3CL1, PLIN1, ANGPT2, SMPDL3A, OASL, ACHE, SLC9A2, WIPF3, TOX2, FBXO27, PROX1, ELOVL3, KCNQ5, HOXC10, C2orf72, MAP3K13, MUL1, GPN3, TMEM9B, CYSTM1, ARHGAP18, BHLHE40, TAX1BP1,
USP53, ACOT11, TES, CLTC, USP19, NCS1, USP2, SEMA3C, FHDC1, KIF5C, S100A6, TBC1D8B, DOCK1, NDFIP1, GORASP1, IMPDH2, UQCRC1, ATP6V1A, HSPA1L, IGF2, RND3, PIGT, PIK3C2A, SELENOM, EPN1,
CINP, FAM177A1, SLC35B3, WNT10B, AGA, PIK3R2, SCN8A, C17orf58, CA5B, NAGLU, PDCD4, SPTBN5, PLS3, SERINC2, SFT2D1, ARID4B, SYAP1, EXOSC4, TMEM45A, SLC9A5, UBC, ITGB8, ARG2, CTNNB1, MARCKS,
VWA5A, NUP210, ACAA1, UBE2V1, REPS2, TOR1B, SLC25A44, SLC7A8, DHX32, DHX57, MAGIX, SMAD3, TSG101, ATP1B1, FRMD5, PDE8A, MAPT, SLC44A1, DYRK4, CD55, ITGB3, GABARAPL1, PLOD2, H6PD, SLC35B2,
CDC42BPB, ATP2C1, OPTN, TMEM216, ZNF697, DEXI, ALPL, PDE11A, INSYN2B, RASL11B, PLCL1, CRISPLD1, PRDM5, AADAT, C8orf88, ANKRD20A2P, ANKRD20A1, SEC14L5, CCDC181, WNT7B, NACAD, CDRT15P3, KCNC3, ZNF385B, PAPPA,
MT1F, H2AC25, NCAM1, ANKRD1, TRAM1L1, FRMPD3, RARRES1, SPIN3, MAFB, SNAI2, RYR2, PTGS2, B3GNT7, LONRF3, STC1, PCDH7, WNK2, SNX7, PAX9, SHC2, NOD2, BICC1, FOXA1, CPNE8, PPARGC1A,
A4GALT, PNMA8A, ZNF285, COL4A6, SIX2, SECTM1, C3orf80, SLPI, RERG, ZNF860, NGEF, DOK7, HOXC13, ANXA8L1, TEAD1, PRKAA2, TIMP3, RPS4Y1, VXN, ADI1, NUAK1, ZNF205, BAAT, TMEM59, DDIT3,
WNT2B, MGAT4B, NFS1, MSMO1, CTBS, LYSET, PRSS12, YIPF1, DYNC1H1, PKP2, TXN, GALNT10, IMMP2L, CD151, CAPN7, ERLEC1, VASH1, FRG1BP, MFN1, RFT1, PEX11G, CC2D1B, VAMP3, BIRC2, SOCS3,
MANF, TRIQK, LTBR, RHBDF1, FHL2, ZNF625-ZNF20, SLC39A7, TSC22D3, PHLDA1, GSK3B, PPIB, MYRF, DOCK6, NEK3, IQUB, UEVLD, RCC1L, SH3BP4, MYL12B, TCTA, ZNF391, GMPPA, DMTN, SPART, PLEKHA5,
PLEKHH1, BBIP1, ZFAND6, ALG2, EPS8, BEX3, AHR, STIM1, SYDE2, NUDT12, POFUT4, INPP5J, OST4, CPEB4, SERPINF2, MYEOV, MINDY2, NSFL1C, CD63, MRPL27, EPB41L4B, GPATCH2, BIRC3, CSTPP1, NR1H2,
ARPC1A, PRKCD, ASAH1, ZNF112, ENO4, LYPD1, GLRB, FANK1, LRRC15, KLK14, SNCG, ABHD12B, SORCS2, CAGE1, CDH13, CALB2, GSTT2B, CSTA, EREG, ZNF365, PDGFRL, PRRX1, FSTL4, KCNJ10, ZNF69,
FAM182B, ANXA8, DNAH5, ADAMTS14, PIEZO2, GSTT2, PEG3, LGI4, HAS2, SUSD4, ZBED10P, MID2, KSR2, CACNA1H, DCDC1, GFRA1, IL22RA1, ANOS1, ERVMER34-1, CLDN9, SERTAD4, KCNG1, ARHGAP8, AMPH, STYK1,
DMKN, PNPLA3, KDM5D, STON2, AFAP1, MOCS3, ULBP1, MIGA1, TMEM65, TSPAN6, HDLBP, ZNF674, IRF2BPL, CTSH, GMPPB, ADAMTSL4, FBXO8, FYCO1, BLTP1, RHOQ, CDC14B, ASNS, ZFYVE28, DRAM2, MYL12A,
SH3D19, SPRYD7, ASS1, OTUD7B, TM2D1, CDC42EP4, EGFR, KLHL9, DCTN4, RBAK, PCCB, JMJD7, GOLGB1, ETV1, SLC22A4, FNDC3B, BIVM-ERCC5, CLN5, MSL3, DYNLRB1, NIM1K, NIPAL2, ALDH2, UACA, MYO9A,
RNF103, SMAGP, PLEKHH3, LCA5, EGLN3, RING1, DNAJC22, TTC23, KLHL27, MYO1D, TPBG, ALG1L1P, NDUFS2, CARD10, TMEM214, COPA, PTPRS, FBXO25, IL20RB, MTMR7, YTHDC2, PPIC, RNF123, C1orf115, PPM1N,
JUN, SIL1, ADGRL2, SSR2, RRBP1, MXD1, PDE12, ETV3, RAB6B, NFE2L1, TLCD4, BAIAP2L1, MPPE1, STEAP3, GPR39, CBR1, GJC3, H2BC26, ZBTB7C, PCSK9, LYPD5, MTRNR2L1, PLAC9, DLX3, ENTPD8,
ENOX1, PHYHIP, EXTL1, SYPL2, PALMD, KRT13, FAM78B, CYP19A1, NAP1L2, HUNK, NXF3, SNHG28, NUP62CL, LRMDA, PITX2, EYA2, HOXB6, ZNF563, VEGFC, DNAH2, IL18R1, ERC2, SLC44A5, LRRC66, ADAMTSL1,
ESPN, ARSJ, PPP1R1C, TNFSF15, SYNPO2L, TMEM151A, ZNF660, PRELP, LYPD6B, SCN2A, ACTG2, SACK1A, COLEC11, ZNF284, P2RY1, CES1, ERBB4, GDA, FIGN, HOXC8, SH3TC2, CDK5R2, IL1RN, GPR85, BEST4,
SYT13, SYT17, GATA6, BDKRB2, DUSP9, ZNF229, GPR37, TNFRSF11B, ZNF521, CCDC152, PGAP4, LINC01547, CDHR3, NAIP, SNTB1, ALG13, TMEM127
